Organism: Arabidopsis thaliana
Source: Gene Ontology annotations
Aspect: molecular function
Further genes annotated only to more specific terms: 355
Evidence codes: IEA electronic annotation

Genes annotated directly: enables, IEA (32):
TPS2, AT2G25300, MGDC, MGD2, AT4G32120, AT5G57500, AT2G44660, AT5G38460, AT5G62620, TPS1, AT1G53290, AT1G05170, AT4G16710, AT1G32930, AT4G21060, AT1G73740, DD46, AT3G14960, AT1G27120, GALT1, UGT80B1, AT1G11730, AT2G32430, AT3G06440, AT2G26100,
AT1G77810, AT1G74800, SGT, AT4G26940, MGD1, AT1G33430, AT5G53340

GO term: hexosyltransferase activity
Catalysis of the transfer of a hexosyl group from one compound (donor) to another (acceptor).
Identifier: GO:0016758
Synonyms: transferase activity, transferring hexosyl groups
Parent terms: is a glycosyltransferase activity
Child terms with annotated genes: mannosyltransferase activity (26); 1,4-alpha-glucan branching enzyme activity (3); 4-alpha-glucanotransferase activity (3); oligosaccharyl transferase activity (2); 1,4-alpha-oligoglucan phosphorylase activity (2); acetylglucosaminyltransferase activity (24); galactosyltransferase activity (42); fucosyltransferase activity (18); lipid-A-disaccharide synthase activity (1); glucuronosyltransferase activity (29); inositol phosphoceramide synthase activity (4); UDP-sulfoquinovose:DAG sulfoquinovosyltransferase activity (1); glucosyltransferase activity (226); polygalacturonate 4-alpha-galacturonosyltransferase activity (25)
